Transcription factor: SOX6 (SRY-box transcription factor 6)
Species: Homo sapiens
Database: ChEA3 tissue library, pancreas
Content: genes co-expressed with the factor in samples of this tissue

Co-expressed genes (300):
ZNF135, SETBP1, JAKMIP2, MAGI2, FRY, ZNF641, CACNA1D, APC, STXBP4, AGBL4, SSBP2, ESRRG, SOX5, UNC79, RIMS2, AK9, CNKSR3, DENND4A, ICA1L, NPAS3, MBD5, FOXP2, HELZ, PCM1, ZNF660,
ZNF33A, RAB3B, WNK3, MIA2, SERPINA10, MEIS1, GRIK2, KCNJ6, ELF2, MYT1L, AKAP6, SYNE1, RUNX1T1, MYO3A, MYO16, EPC1, KSR2, PCDH17, VPS13C, NRXN1, MAPK10, ERC1, WDFY2, XRN1, KANSL1L,
PPP1R9A, ZDHHC15, HYDIN2, ANKRD36BP2, TMOD2, EYS, GPATCH2L, RAB2B, CADPS, ZNF280D, EYA3, PAK3, FGD4, PPP2R2B, CACNB2, PHF3, ARID1B, UNC80, TNR, ZNF407, CERKL, WDFY3, ZFP14, CCDC186, NCAM1,
TET2, DTNA, CACNA1A, CTD-2554C21.2, ARHGEF9, TNRC6B, SATB1, EVI5, ACSL6, CYP4V2, HERC1, ST18, ZNF382, MAML3, DAPK2, GPRIN3, PIK3C3, CSRNP3, ANKS1B, RALGAPA1, FOXP1, AP3B2, AGO3, FGF12, PARP8,
HYDIN, RAB3IP, SCN8A, CA5B, CLASP2, DOP1A, LRP2BP, SNX29, MCTP2, ENPP1, KMT2C, MLYCD, GRIA3, ZC3H6, RASGEF1B, CEP126, CLSTN2, ABCC9, KCNN3, SCN3B, UBN2, A1CF, GLB1L3, ITPR1, ASH1L,
HS6ST3, RUFY3, REV3L, RICTOR, DAAM1, ZNF791, ZBTB37, PGR, TTC3, CHST9, SNTG1, NHLRC2, SYNJ2BP, EML6, MEIS2, POU6F2, DICER1, ADGRV1, INKA2, ZNF141, FRRS1L, ZNF264, EPB41L3, TENM4, PCLO,
PLEKHM3, PIAS1, SAR1B, USF3, ZNF490, CARF, UGGT2, GRK3, RGPD6, RC3H1, ZNF483, RNF150, TIAM1, XKR4, TRIM2, MTSS1, ABHD18, GRIA2, DZIP3, RAB3C, ZNF462, RNF180, NLGN1, MSI2, LCOR,
DENND4C, PRR14L, ZNF439, BRD10, VPS13A, LCORL, NYAP2, RGS7, CTXND1, RPS6KA6, NUDT3, TRIM33, OSBPL6, PEG3, DNAH6, ZBTB20, IRAK1BP1, AC026369.1, DSCAM, SENP7, ANKRD17, UPB1, WDR7, ILDR2, ZNF542P,
CCDC30, NCOA1, SPATA6L, RP11-586D19.1, DACH1, PBOV1, ZKSCAN7, ZNF626, USP34, SSTR2, TSPYL3, ZNF585A, SCN11A, TBCK, ZNF442, IRAK4, MPPED2, ZNF844, PLEKHA1, PRLHR, PDE3B, CHD9, ZMYM2, ZNF37A, TDRP,
RP11-1023L17.1, SGSM1, RP11-382A20.3, ARHGAP24, SPTB, SEC14L6, VPS53, SLC6A4, ZNF268, FAM47E, HECW2, CPEB3, SCN3A, GDAP2, TRMT9B, ZNF19, ZNF843, MTRNR2L10, DCDC1, ARFGEF3, PDE4DIP, CTTNBP2, CYP2C8, ZNF652, TP53BP1,
ATP6V0A2, USP8, MYO5A, PPM1K, ZNF292, MTMR7, SHPRH, SETD2, SENP6, CALM1, SLC25A53, RCAN3, CNOT4, AAK1, ACACB, ZNF426, ACKR2, ZDHHC21, ABCA5, STXBP5L, STXBP6, SAMD12, SLC8A3, MTRNR2L8, SLC35F4,
NOL4, TMEM178B, PROX1, SMARCA2, NAALADL2, TUT4, MDM4, MYCBP2, AMMECR1LP1, ZNF891, ZDBF2, GALNT13, KCNB2, PLA2G4C, CSNK1G1, MAGI1, CDKL5, PDE1B, CLOCK, CFAP221, PALS2, KIF21A, TENM1, FAM241A, FAM135A
